Disease: eyelid disease
Species: Homo sapiens
Database: Rat Genome Database disease ontology annotations
Description: An adnexa disease that is located in the eyelid.
Identifier: DOID:530
Synonyms: eyelid diseases
Parent terms: is a skin disease; is a eye disease
Child terms with annotated genes: ptosis (183); Barber-Say syndrome (1); familial isolated trichomegaly (53); cryptophthalmia (17); blepharophimosis (26); entropion (2); lagophthalmos (6); ectropion (7); eyelid benign neoplasm (2); blepharochalasis (2); blepharospasm (4); Epiblepharon of Upper Lid (1); Trichiasis (3); Curly Hair-Ankyloblepharon-Nail Dysplasia Syndrome (1); blepharitis (7); vitreous disease (29); hordeolum (1)
Evidence codes: EXP inferred from experiment; IAGP association of genotype and phenotype

Genes annotated directly (3):
- IFNG (interferon gamma): EXP from CTD PMID:17075842
- CSF2 (colony stimulating factor 2): EXP from CTD PMID:17075842
- FOXC2 (forkhead box C2): IAGP PMID:15523639

Further genes annotated to more specific terms (298):
BRCA2, FAT4, KIF5C, IGHMBP2, MYO18B, TGFBR1, MECR, TRMU, PDHB, HNRNPK, WDR81, KCNA1, ZMIZ1, TOPORS, ARMC9, TLCD3A, EFEMP1, KDM1A, TSC2, KIF1A, SLC35C1, SLC22A5, LTA, KAT6B, FREM1,
TBL1XR1, BCLAF1, SMARCA4, USP9X, IL1RN, KMT2A, SLC26A2, CHD3, ATP7A, COL17A1, ADSS1, EDN1, COL11A2, BRAF, ATP1A3, MEFV, GHSR, ODAD1, PDCD10, SCARF2, MAGEL2, ZBTB18, NUS1, NGLY1, ADAMTS2,
PCLO, QARS1, BICD2, MAP2K2, ACTA1, TWIST2, CDC45, PTPN11, ATM, HLA-B, FGF5, MVK, DNM2, MED23, NALCN, SPEN, SCNN1B, LRP5, DEAF1, ASXL3, UBE2A, RAB3GAP1, HLA-DRB1, SLC6A2, CHD7,
ANK2, TCF4, UTRN, PMPCA, GNB5, ARID1B, CUL4B, SET, RPL10L, ZXDA, CDH1, DYNC1H1, MRTFB, ATRX, TUBA1A, KCNQ5, RYR2, CAT, HSD17B4, UNC80, PUF60, CC2D2A, TPM2, ZNF148, PMP22,
COL11A1, ZDBF2, TOR1A, MT-ATP6, RIT1, KIF7, FRMPD4, SOX11, SETD2, POLR3A, FAT1, CTNND1, BMP4, CNTNAP1, RAC1, PHF8, EP300, FREM2, FRAS1, LSM10, GBA1, KMT2D, IRF2BPL, ZNF292, IGFBP6,
CDK13, SYNE1, TRAPPC9, ALOX12B, PPP2R1A, HUWE1, FGF2, COL1A1, KANSL1, IL6, CDH23, GLI3, ADAMTS14, TRRAP, KNG1, CTNNB1, RTN2, MBD5, TBCK, MED12, RNASEH2A, CTC1, MAP2, SIN3A, TRAF7,
FOXG1, GNAQ, YPEL3, BTD, FOXF1, FGFR1, CHAMP1, AFF2, SCN4A, PMPCB, RORB, CLTC, SOS1, AMER1, PCDH19, SETD1A, PAX6, FBXO7, COL5A1, SERPINF1, MYH11, GRIA3, PAK3, TWNK, CHD5,
MITF, MUC1, ZFHX4, APOA4, DRD5, DYSF, RIPK4, SDHA, MYO7A, MYLK, KIF11, STT3A, ASXL1, ADNP, GATAD2B, POLG, CACNA1A, COL1A2, RPS6KA3, STAT1, FGD1, SETD5, ECEL1, SYT1, F10,
CRELD1, PHOX2A, PNPLA6, CLCN5, EXOSC9, FRRS1L, RNASEH1, KRAS, HGF, CDKL5, SACS, ARID1A, PIGQ, RAD51, TRIO, KAT6A, KIF5B, SCN8A, DYRK1A, DOK7, ZNF408, ORC1, BRPF1, AGER, HSPG2,
HDAC2, ATOH7, MED13L, FKRP, STRA6, CHD4, TH, UBE3B, KLHL7, LRRK2, ITPR1, CREBBP, FAM111B, CAPN5, RBBP5, PIEZO2, ATP13A2, TSPAN12, OPA1, ASXL2, SNRNP200, MIP, UGP2, OPHN1, GRIN2A,
LAMA1, HNRNPU, NIPBL, TAB2, SOX9, MASP1, CDKN2A, TPP2, SLC2A1, SPG7, ACTL6A, ANKRD11, BORCS6, ACTG1, FOXL2, RAD21, ALMS1, SOX6, CHRNE, ABCA12, ACTB, CHRND, SKI, TUBB6, RYR1,
SMARCA2, TUBB2B, FLNA, CPLANE1, TK2, COLEC11, AIPL1, BDNF, ETS1, CHD8, WNT10A, CLCN4, CHRNB2, GRIP1, MPC1, MT-TL2, ASH1L, MYH10, QRICH1, CIC, EXT1, MCCC2, ICAM1
